Lateral amygdalar nucleus
Mus musculus (genes given as human orthologs), Harmonizome dataset Allen Brain Atlas Adult Mouse Brain Tissue Gene Expression Profiles

Set type: tissue
Association: gene-tissue associations by differential expression of gene across tissues
Measurement: gene expression by in situ hybridization

High expression (840):
ACP3, INSIG2, FAM76A, ARL8B, TFDP1, GLOD4, LYPD1, PHF14, OCRL, HGF, LRRIQ1, PRPF39, A1CF, BIRC2, GMEB1, TCEAL5, TEX10, COMMD4, PPP1R15B, AMBRA1, LRRN4CL, ACSS3, NUDT14, CBY3, TBCD,
SLC9A4, SLX4, OR11H6, PTX3, TMEM247, WRNIP1, ODAD3, SH3BP1, DBI, DENND4A, RBM47, SCN11A, IHO1, UBIAD1, CASP3, ASCC2, WARS2, KCNMB3, SPC24, SIGLEC10, FBF1, IRX6, CD68, UBE2Q1, ATP1B1,
ZNF777, GMPR2, SLC1A1, CATSPERB, SH3GL2, YPEL3, BRPF3, ZNF697, RCOR1, PPP1R12A, TBC1D19, HOXD4, KRI1, URB1, CLBA1, ADNP, BTLA, UGT2B10, SMG7, CALML4, HIPK4, PKM, CD19, IQGAP3, CLK2,
KCTD14, PDIA3, FANCG, ZDHHC7, COX6B2, SMARCD3, SUGCT, ZNF474, TBX20, MAMSTR, TNNI3K, TPM3, ATP6V1A, MZB1, TXNDC15, RAD18, SHISA4, RNASE6, SLC22A14, KLHL41, RNF138, NFYB, CCDC148, ZC3H18, BRD7,
STK38, DDX42, SLC17A4, TBC1D12, ROM1, CDPF1, TAF1A, GALC, GAL3ST1, MACROD2, SPG11, FGR, LOC728637, CACNA1B, EIF2AK3, HACE1, PCIF1, PDZD11, CITED2, RAB43, PCDH19, WRAP53, FXN, SNX12, RAI1,
SYCE3, LPAR3, RTL1, FAT1, MED10, USP46, C11orf97, SLC22A1, MAPK7, USP42, MYOG, LIMA1, CHST4, C9orf78, ZNF316, GPR143, STOM, MMADHC, PCNX1, HOXB3, SLC39A1, TTC28, GRP, SCEL, ENTREP2,
LAG3, PRX, KICS2, TBCCD1, SHTN1, TNN, FER, ZNF280B, ASH1L, THRB, RAP2A, ATOH8, YME1L1, FOXN2, AMPH, SLC30A4, ANKRD26, PPAN, XPO7, HDAC1, ROR1, RBM26, E2F3, EIF2A, CYP8B1,
EGFL8, EFS, LPCAT3, ARFGAP3, CNIH3, PRSS38, FUT1, LDAF1, SLC30A7, DYNLL1, LARS1, TMEM231, CYP4A11, WDR75, SPTBN1, GLMP, MXD4, PIK3R5, TAS2R14, LSM14B, GSTK1, ITGA2B, STRA8, MINDY4, ERCC4,
EFL1, PADI3, LRP1B, BNIP1, GDF5, TAF11, DDX54, ACVR1B, MORC2, CAMKK1, UTP18, EPN2, THAP11, POLE2, HSBP1, SLC10A7, ABCG8, TARM1, PTH2R, SPRTN, THOC1, TBC1D13, ZNF560, DPH7, TAF6,
ARHGEF18, ZBTB10, ELK1, NUMBL, CCHCR1, TRMT1L, ANKZF1, ANKFN1, FBXL6, NTRK3, CDK7, LLGL2, NDEL1, HSH2D, CHEK2, FAM110A, TMEM138, RARG, TFAP2B, RASGEF1A, RAB24, NEO1, CAV2, FSD2, CAMK1D,
FBXL21P, E2F7, CPPED1, F7, CKAP2, SPATS2, PDIA4, ELFN2, L3MBTL3, TMEM237, NRAS, OGA, LRRC66, KCTD4, GMIP, FOXN4, CDYL, SDK1, ORMDL2, MOCOS, FHIP1B, ARGLU1, WFS1, POLR3H, PRR15,
CEP55, CYB5B, FEM1A, ZNF830, PCF11, HIRA, XPO4, MTDH, EDAR, ZNF395, ABCC1, MPHOSPH6, IFT38, PTPN6, BMAL2, IFT22, FERRY3, BTAF1, SMO, NXPH2, PRICKLE3, MAN1A1, FKBP8, LMO1, DUSP18,
MYCL, CKLF, BKGD, FXYD1, GGH, TRPM8, ILF2, HEPH, APOF, OTOF, ZNF292, ZC3H12B, ACTR6, C10orf90, MALSU1, USP10, SLC25A44, SAMD4B, HOXC11, EBNA1BP2, LIMD2, SZRD1, VIPAS39, SUCNR1, BACC1,
PKN1, INTS13, SP7, IRF2BP1, ASXL3, POLA2, UCMA, APOB, GLO1, THBS4, ATAD2B, SLC30A2, SSR3, ADAMTSL1, DDX10, C5orf52, VSTM2B, SDCCAG8, FKBP14, MED23, ARFRP1, BMP4, MPDZ, TAS2R39, SRBD1,
SOFU1, TNR, RBFA, MAP2K1, TOP3B, GARIN5A, MICAL1, TMEM220, ZSWIM8, SDHC, JPT1, TBL1X, ESS2, DAB2IP, GLIS1, MATN2, TCTN2, NKAIN2, KYNU, ISG20L2, APEX2, UIMC1, GAPDHS, THYN1, TRAPPC3L,
LACTB, CPD, LRRC41, ZNF593, RYK, GALNT2, FLOT1, QTRT1, TMEM9, LYSMD4, SYNDIG1L, TSC22D2, AMZ1, COL23A1, HYCC1, GTF2A1, TCTN3, SAMD7, FAM91A1, MINDY2, TMUB2, PRELID3B, NPPC, CCDC57, ZNF704,
DNAJC1, DUS4L, OLR1, TUSC2, PRKD3, DMC1, PIBF1, CWC25, CMBL, SEC63, UVRAG, ARHGEF5, ENDOV, COX11, LYPLA2, CACNB1, TMEFF2, APBB1IP, POC1A, ERAP1, ITGB5, USP30, KDELR1, L2HGDH, BIRC7,
P4HB, ASTL, GPR82, XRN2, FMO5, POLD4, MYOF, ALPL, ACVR2A, EIF4EBP2, ACKR4, DLG3, GRPR, LRRC32, IL27, CD40, ETNK2, PDIA2, RAPGEF4, EEF1E1, CA5B, GALK2, SLC30A3, CREB3L4, ACVR1,
API5, LYAR, ZC3H14, GIMAP8, PSPH, TIGD3, LTBP4, CTSC, DTX4, LIMD1, RITA1, SPINK8, UGT1A3, YIPF3, F11R, PYY, F2RL1, KDM7A, ESM1, TFPI2, KLC3, SORCS3, INTS6L, ZP1, SLC10A1,
ABHD2, NEUROG2, CCDC174, KPTN, AK5, C12orf57, ZNF652, OTULINL, BLOC1S1, TFEC, FBXL16, CASP7, NAALADL2, CFAP57, LOC101928761, FGA, AQP11, ALKBH1, WDR13, CABLES1, PEX5, GIMAP4, GPS2, AFP, BLK,
TMOD4, BCL7A, NSUN5, ZC3H11A, MEAF6, RIOX2, LHFPL1, GIPR, SLC30A1, ADAM10, SSX2IP, KCNG1, COX18, AGRP, DLGAP1, RBCK1, EFNA3, HEY1, CAB39L, BLM, RNF2, STOX2, LMO7, DNAAF6, ATG12,
CCDC54, MIS18BP1, MACO1, ZC3H8, TRPM3, ALAS2, STXBP5, SLC68A1, ANKEF1, KCNH3, MCM2, ABI2, CD6, ARL11, FAM120C, KCNQ2, MDC1, ARMC8, BRINP3, BRI3, RP2, KLHL26, FSTL3, FBXO45, IL1B,
RDH5, RTP4, RCCD1, EED, NUCKS1, CPT1C, SLC9A2, CRK, DNAJC14, CREB3, POLR1D, IP6K1, SIRPA, LPAR4, PNRC1, COPZ2, FMO1, GLB1L3, PCK2, FGF2, ZC3H4, DOCK7, JPH4, EMCN, ATG9B,
SNAI2, FUT2, CEBPA, TVP23B, ARHGAP33, PPP4R2, SLC35D3, ACVR1C, HIC1, PSMD8, RNF181, GABRA2, MOB1A, SLC35A4, PBX2, EYA1, ARB2A, GLT8D2, EXTL1, LUZP2, UEVLD, PLAUR, NBEA, NXT1, C4orf33,
ASTN1, RARS2, NKPD1, ABHD15, RILPL2, CCNT1, GPAM, SAMD12, SPINK5, RAB19, KL, GARIN1B, PRRX1, AGER, BMP2K, MEN1, RBFOX2, DMXL2, GINS3, PXDN, CRTAM, CCDC169, TRPC7, SLC2A10, ARPC5,
RAB28, CPOX, CWC22, DPEP1, ARMH1, FNDC3A, MIOS, WTIP, SLC25A51, CLDN9, YBX1, AQR, S100A9, CDK14, CEP70, PIH1D1, STK32C, GID8, AMBP, RPUSD1, YY1, RPS6KA4, EMID1, SBDS, WFDC2,
NECAB1, SLC17A5, WASF2, CAMK1G, AMFR, OPN1SW, MRPS33, CPNE6, KCNU1, CNPY3, GCKR, RPL22, G6PC2, DPCD, RASAL1, LAMB2, RBM15B, ACTN1, FAM149B1, PRKCG, GPR155, OTX2, CLEC1B, ASCL2, NEURL4,
BCDIN3D, EPHA5, TSKU, FERD3L, EIF2B2, NAT14, PCDHGA11, RAB12, MAN2B1, BBS7, EPHA3, PEAK1, RIPOR2, DYM, PHF10, ZNF446, POLK, FLAD1, ARV1, AMMECR1L, ZNF281, CDH1, TMEM72, TSPYL5, VPS33A,
SLC52A2, SOX12, TUBE1, HINT2, METTL6, TAS2R42, CAMSAP1, GAS2L3, DSN1, TMA7, SEC14L2, FUT4, PLXND1, ANKRA2, SYN2, GCNT3, CALU, NR2F1, KCNRG, IFRD1, CSTF3, IQCH, ADORA2B, LNX2, TP53I11,
ZNF76, AUNIP, PFKFB4, DCTN5, SOBP, TXK, SIRT7, ADH1C, FAM133B, ZBTB46, GALNT5, SRSF7, SPIB, PTCRA, LMNB2, NSG2, CSRNP2, BBIP1, PSMB5, ELK3, MRPS16, CFAP45, PCLAF, GPR20, PBXIP1,
EME1, HIF1A, MUC20, ALDH6A1, BTBD9, DIS3L2, ERCC1, RBM15, C1orf115, PPFIA2, APEX1, SBNO1, ARHGEF26, TYW2, PTPRU, SLC12A9, DALRD3, DPY30, GEMIN6, ZNHIT6, GAPVD1, ZNF717, SPTY2D1, NEURL1B, SMG8,
AREG, PPP1R10, RCVRN, TYROBP, HABP2, ACAA2, JMJD4, HMBS, RHOT2, SUCLG2, OAF, MSH3, AKT3, CPA5, ZNF799, OAZ3, ALAS1, SLC12A6, ECD, SULF1, AP1G1, PSRC1, MLEC, COQ4, DNAL4,
CAPNS1, CNIH4, DIO3, BST1, PDE1A, LZTS1, NANOS2, AFDN, NSUN6, ZNF282, PLGRKT, PRELP, LCN12, PRKCI, ATP6V1G2, LRWD1, XKR4, TAS2R40, SRP14, HGFAC, SCYL3, VAMP8, LZTR1, MRPS6, DDOST,
EBAG9, ATG13, DRAM1, TRPV4, ATP6V0D2, CAND1, MBTD1, IFT56, LOC101928220, PATZ1, ZKSCAN8, HSPA1L, ABCE1, PADI6, SPIN4

Low expression (738):
NUDT4, GPR37L1, ALDH1A2, CDC42EP5, FZD1, INCENP, SPSB2, SLC12A8, CYP4F8, KIRREL2, RTL8C, EVA1A, TRIM68, SLC12A3, AUH, FIBP, SIM1, TRIM31, UGT2A3, RAB3IL1, PLCXD2, MYL12B, IRF7, TCF7L1, LOC102723903,
FBXO28, PLA2G2E, GOLPH3L, CYP51A1, RPN2, CDH12, CCDC92, SLC35E1, RAB38, SLC5A9, PEX7, RAD51AP1, CMA1, SFR1, SLC9A8, NT5C3A, SGO2, NUP58, AQP7, STK24, CLPB, PLP2, UAP1, TRIM9, PIP4P2,
SEC24C, TMX3, GOLGB1, TSLIG2, LOXL4, PACSIN3, ZC4H2, ZDHHC22, ADAMTSL5, HIVEP1, IGF2BP1, KYAT1, D2HGDH, DKK1, P2RY10, VWDE, GMEB2, UTF1, UCK2, UCK1, CTRL, PTCHD4, KCNQ1, DENND4B, TAF9B,
TBC1D23, PALM2AKAP2, PSENEN, PGR, COXFA4L2, MACROD1, OR7A17, RARA, SULT6B1, SMARCD2, PKD1L2, HCN4, LMOD2, IMPG2, ZSWIM9, SMC6, DEPTOR, ZNF358, LBX1, CHMP4C, GBE1, IL15RA, OXA1L, CYTH4, NOP10,
LILRB4, PAX2, SIAH1, NUDCD2, FAAP100, PSMD1, SLC38A2, SLC39A2, CAPRIN2, LZTFL1, C6orf136, RAB5C, SLC6A12, NTM, ALDH1L1, AGAP1, ITIH3, RAB13, BBC3, TNNT1, GEMIN7, AHCY, CLDN12, PGGHG, INKA1,
PIK3CA, THEM5, TTC4, RIT2, CPSF1, SPMIP5, RBBP5, PACSIN2, POLE3, IDI1, SERINC5, SMU1, MSANTD3, ZFHX4, PPP4R1, KLK6, FASTKD3, RNF8, KRT81, GRHL2, EN1, C20orf141, KBTBD3, AP2A1, SMG9,
MOB3B, TAP2, NIPSNAP2, TMEM89, TDRD1, ADAM20, ZNF426, S100A3, PSMB1, MS4A7, PHACTR4, WNK1, PRPSAP2, NECTIN1, DLX5, CMPK2, YJU2B, NTN4, TMEM80, ERICH1, PLIN5, PMP22, LINGO4, SRXN1, LNPEP,
MGST2, SALL4, IMPDH1, ISL1, ABHD10, ZNF182, TMCC3, RAMP3, ZNF24, MFNG, MYL9, ASGR2, ARMCX3, BRF2, TRIM32, SERPINF1, GJB1, SCGN, CRYBA2, TMEM192, RGS7, DFFA, CASP9, ASB1, MAP3K8,
KNTC1, CST8, GPT, PIGH, RASIP1, EFR3B, ZNF558, QTGAL, MUM1, RBM4B, ADAMTSL4, ZNF687, GAREM2, TTF2, NKIRAS2, COX5A, BCL6, HES3, RTL3, PLEKHG6, CKAP2L, WBP1, BEST1, AKAP12, BEND5,
UFSP2, EEF2, HOXB4, FCHSD1, LONP2, BET1, LANCL1, SLC34A1, B4GALT5, LRP2BP, HUS1, ZMYM4, CYP27A1, PPEF1, GJB6, GSX2, DNMT3B, RECQL5, CLCN7, ELOVL4, WDR31, CASQ2, TLN1, SCAMP1, MAP4K2,
GAREM1, MARCHF8, APOL6, SLC39A14, STRN3, RAD9A, RIPK2, SCRN2, DMRTB1, LRIG1, MTHFD2, LAMTOR3, ZBTB45, ITFG2, H2BC18, LIPF, CELA1, LEPROTL1, SLC25A3, LDLRAD3, PGF, DDX47, FCHSD2, PRKG2, MRGPRG,
SMIM3, UBQLNL, FAM221B, KCNH8, MYC, CERCAM, NFATC1, EPS15, KIZ, HOXB2, ORC5, B3GAT3, RTTN, SPATA3, SMC1A, TRMU, RFX1, MIER1, UFC1, GLDN, TM9SF4, COPG2, ZNF267, PSMB6, CLASP2,
MITD1, CHRNA3, RNF216, EEF1AKMT2, ATP5MJ, ACYP1, SAMD3, MAP6, TCL1A, CHTF18, DNAJC27, EDN2, DSE, MPZL3, MYF5, AFAP1, ASPNAT, SNX32, DCUN1D5, MC3R, EFHD1, ELOVL6, CTIF, MAPK6, CARMIL2,
ZFP41, SERPINB2, OR1L8, ANKRD23, GRHPR, SEPTIN7, ADSS1, MYBPC3, SS18L2, DPT, PSAPL1, MKRN3, EPB41L3, SHCBP1, RMP64, SNRPD1, SNX19, TOR4A, RAB20, DECR1, TCF15, RGS19, OR6S1, TTBK2, ZNF263,
SPMIP10, CDKN1B, VWA5B2, PLPP7, GP2, MAP3K6, WNT2B, GALNT12, HAS1, YRDC, MTUS2, MANSC4, INTS12, FBXO3, NEFH, CMKLR2, ACYP2, ELMOD1, EIF4A3, FKBP9, PPA1, ZNF775, ZNF276, CD3G, IL17RC,
CDH20, TMEM234, INTS9, CITED1, SLC35E2B, EMC8, FKBP11, STRA13, ODF4, WNT8B, CPEB2, TMCO1, MET, RHEBL1, TADA2B, CAPN2, CRISPLD2, ELOVL3, TSPAN8, MSH4, ACSM4, FBXO32, MPP7, MASP2, COASY,
UBXN7, MAPT, ESCO2, B3GNT5, KCNK15, HOXD9, TULP3, PLEKHB2, NDUFAB1, FAM89B, CCNDBP1, TIMM22, MARK4, NBAS, ING1, CRISP2, ITGB3BP, THAP1, PSMC6, NDUFA8, CXCL3, SLC11A2, JARID2, EXOSC3, MEX3C,
ZNF726, CCDC28B, MMP3, PGCKA1, KCNA10, PCBD1, SOX15, C14orf119, RAD51D, MRPS21, CDK18, LCTL, CDR2L, ABCA12, PROCR, RBM27, TBK1, MOSMO, RAB7B, GGACT, TPGS1, NKIRAS1, FASN, ANKRD55, SPR,
G6PD, PTAR1, TLCD4, PLIN4, PCDHB16, PIP5KL1, DRAXIN, PLEKHG1, CISD1, RANGAP1, KNDC1, NKAIN4, MED8, TOM1L2, IGDCC3, TCHHL1, SURF4, PEX13, DIP2B, RIN2, TMF1, CHP1, RPAIN, RAN, ZNF398,
ADCYAP1, PLD1, VPS53, ADARB1, ADAMTS10, SIPA1L2, PTH, RPH3A, FMN1, ZBTB7A, TMEM185B, ADGRE5, PGC, CARNMT1, TAF4, PPP2R5B, KLRG2, CRLF2, GRPEL2, INPP5A, KLHL25, LRRC14B, RHOC, ACAD9, MARF1,
TCERG1L, SLC25A33, C11orf52, SLC17A2, BLMH, KCNAB3, DNAJC18, ACSL3, SYCP2, HHAT, RACK1, SERPINB9, MRPL4, CHRNA9, RNASE1, GLUD1, ACACA, GSR, TMEM121, PAPSS1, AVPI1, POLR3G, HIGD1C, ALDH5A1, PHF7,
VWCE, DGAT1, MMEL1, SCP2, CREB3L1, B3GALT5, GSX1, SYT13, RELB, RNF135, KCND1, CSF2RA, HEPACAM2, FABP12, GNPDA1, SEPTIN5, UBE2U, MAB21L4, TMPRSS6, ARX, OR5AR1, TXNDC9, PPHLN1, ADAT2, FKBP7,
PSMG2, ATG2B, PCDHB8, OR6B1, TBC1D21, KLF12, ZNF513, ATP5F1A, ADCY7, PCDHB2, PANX2, SYT3, CRYGD, CRAMP1, UVSSA, UBASH3A, ZIC1, ADGRF4, DPYS, NR1H2, TNFSF18, CLRN3, ADCY8, PRKN, MFSD6,
TADA3, MARVELD3, PIGT, STX2, TPCN2, CNIH1, SELENOI, DUSP3, H2BC4, FRYL, TST, CLN8, ERMP1, PCDHB12, ABCC10, LYZL4, GIN1, DKK4, FCRLA, ASB10, CCDC184, KLHL7, DNAH8, AKAP10, ERMARD,
CDK2AP2, ZIK1, PLCB2, PGLYRP1, KCTD8, MTFR1L, ANKRD33, DYRK1A, TTC34, FEZ1, NOVA1, WDR5B, FIG4, FLT1, NAP1L2, DNAJB4, TMEM151B, FSIP2, SLC9A1, RAB4A, KCNIP1, PRKAR2A, UBE4A, CRABP2, TSR2,
CAPN9, NPVF, PIR, PI15, HOXA5, MCPH1, SACK1D, OR10Q1, LRRC3C, POP7, LYNX1, FNDC5, ITM2A, SCARB1, PKNOX1, LPAR1, ATP2A2, AIFM1, DNAAF9, MISO1, HELB, FAM114A2, LRCH1, KCNK4, PLEKHN1,
NAA80, SCAF11, TMEM127, CHCHD10, TRIM63, CXXC4, COL11A2, MEDAG, TAF1D, TAOK2, MCC, NFIA, VPS18, UPF1, SNAPC4, ACLY, UBE2E2, TIFAB, MTM1, ZDHHC16, TYSND1, FBXO33, ATP13A2, FAM178B, FST,
TEDC1, MCM8, AGTR2, PELO, PADI2, DVL3, APEH, NOL7, CLCN6, FZD8, FNBP1, FZD6, PDE1C, TSC22D4, NGRN, LGI3, MTSS1, COL2A1, SCGB1A1, C6orf118, MPST, TTI2, DNAJA3, DENND5B, SRPRB,
REEP4, SPATA20, LBH, USP9X, MXD3, TCIRG1, INSIG1, CIP2A, BRMS1L, ZNF786, ATP5PB, SLC39A13, BCL2L1, SLC25A34, SERPINA12, RIPPLY2, MAFG, LHX5, ARHGAP20, PCYT2, KLK3, ATP5F1C, IQSEC3, SYT2, DUSP10,
LRRN2, ABCF2, SEMA7A, SLC6A13, HOOK3, FN1, CADPS, MON1B, FAM169A, SHKBP1, PIAS2, RAB31, ATF4
